microRNA set: multimeric ribonuclease P complex (GO:0030681)
Species: Mus musculus
Database: miEAA, GO Annotations indirect mature

microRNAs (13):
- mmu-miR-137-3p
- mmu-miR-21a-5p
- mmu-miR-329-3p
- mmu-miR-362-3p
- mmu-miR-369-3p
- mmu-miR-374b-5p
- mmu-miR-466i-3p
- mmu-miR-5101
- mmu-miR-5116
- mmu-miR-5123
- mmu-miR-5128
- mmu-miR-590-5p
- mmu-miR-703
